Influenza A virus (A/chicken/Brescia/1902(H7N7)): curated Gene Ontology annotations
Source: UniProt-GOA
Evidence codes: ISS sequence or structural similarity

host cell cytoplasm (cellular component, GO:0030430)
- PA (Protein PA-X): located in, ISS

host cell nucleus (cellular component, GO:0042025)
- PA: located in, ISS
